phosphorylase kinase regulator activity
Canis lupus familiaris, Gene Ontology annotations

Modulation of the activity of the enzyme phosphorylase kinase.

Identifier: GO:0008607
Parent terms: is a protein kinase regulator activity
Aspect: molecular function
Evidence codes: IEA electronic annotation

Genes annotated directly (1):
- PRKAG2 (protein kinase AMP-activated non-catalytic subunit gamma 2): enables, IEA
